protein-transporting ATPase activity
Escherichia coli K-12, Gene Ontology annotations

Primary active carrier-mediated transport of a protein across a membrane, driven by the hydrolysis of the diphosphate bond of inorganic pyrophosphate, ATP, or another nucleoside triphosphate. The transport protein may or may not be transiently phosphorylated, but the substrate is not phosphorylated.

Identifier: GO:0015450
Synonyms: protein translocase activity
Parent terms: is a transmembrane protein transporter activity; is a ATPase-coupled transmembrane transporter activity
Child terms with annotated genes: protein-exporting ATPase activity (2)
Aspect: molecular function
Evidence codes: IEA electronic annotation

Genes annotated directly (3):
- secD (Sec translocon accessory complex subunit SecD): enables, IEA
- secF (Sec translocon accessory complex subunit SecF): enables, IEA
- secG (Sec translocon subunit SecG): enables, IEA

Further genes annotated to more specific terms (2):
- gspE (cryptic type II secretion system ATPase GspE)
- secA (protein translocation ATPase)
